Organism: Dictyostelium discoideum
Source: Gene Ontology annotations
Aspect: biological process
Evidence codes: IDA direct assay

Genes annotated directly (2):
- sgkB (sphingosine kinase): involved in, IDA PMID:15643073
- sgkA (sphingosine kinase): involved in, IDA PMID:15643073

GO term: dihydrosphingosine-1-P pathway
A phosphatidylethanolamine biosynthetic process that proceeds via the enzymatic action of dihydrosphingosine phosphate lyase.
Identifier: GO:0006648
Parent terms: is a phosphatidylethanolamine biosynthetic process
